# photoreceptor ribbon synapse (GO:0098684)

Organism: Mus musculus
Source: miEAA, GO Annotations indirect mature

microRNAs (60):
mmu-let-7a-5p, mmu-let-7b-5p, mmu-let-7c-5p, mmu-let-7d-5p, mmu-let-7e-5p, mmu-let-7f-5p, mmu-let-7g-5p, mmu-let-7i-5p, mmu-miR-1264-3p, mmu-miR-129-5p, mmu-miR-153-3p, mmu-miR-15a-5p, mmu-miR-181a-5p, mmu-miR-182-5p, mmu-miR-185-5p, mmu-miR-1897-5p, mmu-miR-190a-5p, mmu-miR-1961, mmu-miR-1969, mmu-miR-19b-3p, mmu-miR-223-3p, mmu-miR-26a-5p, mmu-miR-297a-5p, mmu-miR-301b-3p, mmu-miR-3057-5p,
mmu-miR-3065-5p, mmu-miR-3074-5p, mmu-miR-30e-5p, mmu-miR-3102-3p, mmu-miR-324-3p, mmu-miR-340-5p, mmu-miR-344d-3p, mmu-miR-344e-3p, mmu-miR-3473a, mmu-miR-3473c, mmu-miR-361-5p, mmu-miR-369-3p, mmu-miR-374b-5p, mmu-miR-375-3p, mmu-miR-384-3p, mmu-miR-3967, mmu-miR-410-3p, mmu-miR-466b-3p, mmu-miR-466c-3p, mmu-miR-466p-3p, mmu-miR-5101, mmu-miR-5113, mmu-miR-5121, mmu-miR-541-5p, mmu-miR-669b-5p,
mmu-miR-669f-3p, mmu-miR-686, mmu-miR-687, mmu-miR-691, mmu-miR-694, mmu-miR-7b-5p, mmu-miR-875-3p, mmu-miR-878-3p, mmu-miR-882, mmu-miR-98-5p
